autosomal dominant nonsyndromic deafness 5
Xenopus tropicalis, Alliance of Genome Resources disease annotations

An autosomal dominant nonsyndromic deafness that is characterized by postlingual onset in the first decade of life and high frequency progressive hearing loss, and has material basis in heterozygous mutation in the gasdermin E (GSDME) gene on chromosome 7p15.

Identifier: DOID:0110575
Synonyms: autosomal dominant deafness 5; AUTOSOMAL DOMINANT NONSYNDROMIC HEARING LOSS 5; DFNA5; GSDME-RELATED CONDITION
Parent terms: is a autosomal dominant nonsyndromic deafness
Evidence codes: IEA electronic annotation

Associated genes (1):
- gsdme (gasdermin E): implicated via orthology, IEA based on GSDME (Hsa)
